# Escrt-i complex vps37b variant (ESCRT-IB)

Organism: Drosophila melanogaster
Source: FlyBase gene groups

Members (4):
TSG101, Vps28, Mvb12, Vps37B

Identifier: FBgg0001813
Parent terms: subgroup of Escrt-i complex (ESCRT-I)
